# ether hydrolase activity

Organism: Xenopus laevis
Source: Gene Ontology annotations
Aspect: molecular function
Evidence codes: IEA electronic annotation

Catalysis of the hydrolysis of an ether bond, -O-.

Genes annotated directly (1):
- ephx1.L (epoxide hydrolase 1, microsomal (xenobiotic) L homeolog): enables, IEA

Further genes annotated to more specific terms (7):
- ephx2.L (epoxide hydrolase 2, cytoplasmic L homeolog)
- ephx3.S (epoxide hydrolase 3 S homeolog)
- ephx4.S (epoxide hydrolase 4 S homeolog)
- lta4h.L (leukotriene A4 hydrolase L homeolog)
- tmem86a.L (transmembrane protein 86A L homeolog)
- tmem86b.L (transmembrane protein 86B L homeolog)
- tmem86b.S (transmembrane protein 86B S homeolog)

Identifier: GO:0016803
Parent terms: is a hydrolase activity, acting on ether bonds
Child terms with annotated genes: epoxide hydrolase activity (4); leukotriene-A4 hydrolase activity (1); alkenylglycerophosphocholine hydrolase activity (3)
